Organism: Homo sapiens
Source: Harmonizome dataset GeneSigDB Published Gene Signatures
Set type: PubMedID
Association: gene-PubMedID associations by PubMedID of publication reporting gene signature
Measurement: association by data aggregation

Genes (45):
- MBP (myelin basic protein)
- SPRR2F (small proline rich protein 2F)
- SLC7A8 (solute carrier family 7 member 8)
- S100A6 (S100 calcium binding protein A6)
- EMB (embigin)
- ADAMTS1 (ADAM metallopeptidase with thrombospondin type 1 motif 1)
- PTGS2 (prostaglandin-endoperoxide synthase 2)
- ALCAM (activated leukocyte cell adhesion molecule)
- ZBTB16 (zinc finger and BTB domain containing 16)
- IL6 (interleukin 6)
- SPHK1 (sphingosine kinase 1)
- ENPP3 (ectonucleotide pyrophosphatase/phosphodiesterase 3)
- FABP7 (fatty acid binding protein 7)
- RPP25 (ribonuclease P/MRP subunit p25)
- DUSP4 (dual specificity phosphatase 4)
- FABP4 (fatty acid binding protein 4)
- TMSB4X (thymosin beta 4 X-linked)
- AREG (amphiregulin)
- CD44 (CD44 molecule (IN blood group))
- SFRP4 (secreted frizzled related protein 4)
- HAS2 (hyaluronan synthase 2)
- ASGR1 (asialoglycoprotein receptor 1)
- NTS (neurotensin)
- CXCR4 (C-X-C motif chemokine receptor 4)
- EREG (epiregulin)
- PROCR (protein C receptor)
- PDCD1 (programmed cell death 1)
- SEMA4F (ssemaphorin 4F)
- BTC (betacellulin)
- EGR3 (early growth response 3)
- PRKG2 (protein kinase cGMP-dependent 2)
- CD34 (CD34 molecule)
- NDRG1 (N-myc downstream regulated 1)
- FZD1 (frizzled class receptor 1)
- CITED4 (Cbp/p300 interacting transactivator with ED-rich tail 4)
- PRKAR1B (protein kinase cAMP-dependent type I regulatory subunit beta)
- PTGS1 (prostaglandin-endoperoxide synthase 1)
- PTX3 (pentraxin 3)
- SFRP2 (secreted frizzled related protein 2)
- TNFAIP6 (TNF alpha induced protein 6)
- CLDN1 (claudin 1)
- EPGN (epithelial mitogen)
- DUSP6 (dual specificity phosphatase 6)
- STAR (steroidogenic acute regulatory protein)
- RUNX2 (RUNX family transcription factor 2)

Gene list: 16455817-Figure1A
Study: PMID:16455817
Link: http://genesigdb.org/genesigdb/signaturedetail.jsp?signatureId=16455817-Figure1A
